acute promyelocytic leukemia with PLZF/RARA
Homo sapiens, Rat Genome Database disease ontology annotations

This disease is an acute promyelocytic leukemia that is characterized by cervical lymphadenopathy, absence of hepatosplenomegaly, bone marrow hypercellularity with 69% APL-like promyelocytes, and the t(11;17) (q23;21) translocation generating a PLZF-RARA fusion gene.

Identifier: DOID:9007200
Synonyms: acute promyelocytic leukemia, PLZF/RARA type; ZBTB16-related condition
Parent terms: is a acute promyelocytic leukemia
Evidence codes: IAGP association of genotype and phenotype

Genes annotated directly (1):
- ZBTB16 (zinc finger and BTB domain containing 16): IAGP from ClinVar PMID:28492532
